Organism: Gallus gallus
Source: Gene Ontology annotations
Aspect: biological process
Evidence codes: IEA electronic annotation

Genes annotated directly (1):
- HADHA (hydroxyacyl-CoA dehydrogenase/3-ketoacyl-CoA thiolase/enoyl-CoA hydratase (trifunctional protein), alpha subunit): involved in, IEA

GO term: cardiolipin acyl-chain remodeling
Remodeling the acyl chains of premature (de novo synthesized) cardiolipin (1,3-bis(3-phosphatidyl)glycerol), through sequential deacylation and re-acylation reactions, to generate mature cardiolipin containing high-levels of unsaturated fatty acids.
Identifier: GO:0035965
Synonyms: cardiolipin acyl-chain remodelling
Parent terms: is a cardiolipin metabolic process
